Organism: Homo sapiens
Source: ChEA3 tissue library, urinary
Content: genes co-expressed with the factor in samples of this tissue

Co-expressed genes (300):
ZBTB25, ZNF829, CHST12, ZNF383, ZBTB8A, MORN3, CA5A, GABPB2, ZNF766, STMND1, ZNF70, ZNF713, RP11-286N22.8, TSLIG3C, FCAR, AP006285.1, AP006285.2, IZUMO2, TLCD2, IDO2, DZANK1, AC105339.1, GFI1B, AL360294.1, PMCHL1,
SPRYD4, PSPN, AGO3, STKLD1, TSPAN10, BCAS4, EIF3EP2, IZUMO1, MTND2P12, ADGRD2, DNAJC5B, RP11-229P13.2, RPS6P20, FAM227A, TRIM73, P2RX5-TAX1BP3, PRR27, AMD1P4, C17orf75, METTL2B, ZNF557, SPATA31C1, MTPAP, ZNF445, GMEB1,
AC111200.2, TAF8, AP1M1, SLC36A3, ZBTB8B, BEND2, GPR12, SLC35E3, RP5-859M6.1, PLA2G2C, IRGQ, TCEANC, RP11-266I3.1, DAPK2, ZNF891, RAD51D, CRX, OPA3, YIPF4, IL40, RP11-1016B18.1, GTF2IP11, HAMP, TRPC5, RP11-444E17.6,
SCAND2P, TRAPPC2, RPP14, EFCAB11, CA6, ORAI2, WDR31, C5AR2, ABCB9, ZNF483, HINFP, RP11-333E13.4, ZDHHC24, RP11-77H9.1, DUSP28, NOL9, YWHAQP5, CCDC38, PRAM1, ZNF674, DAND5, TYW5, SPATA21, AC009967.3, TRIM72,
HEMK1, TNFRSF9, GATD1, AC110926.4, MTO1, COX6B2, ST3GAL2, CYB561A3, DFFB, C1orf167, RSPH10B2, ZNF793, NPAP1P3, CTRC, PCBD2, AACS, LINC02210, DRC8, RP11-820K3.3, LRIG2, FBXL20, AC010287.1, FLJ42102, ARHGAP42P4, NT5DC3,
PDILT, MTND4P30, TBXA2R, TMEM192, LAT2, FRRS1L, FAM221A, ISLR2, FUT2BP, GPN2, RPS6KA5, NRDE2, ASB18, PRXL2C, OPRD1, HMGB1P39, ZNF431, HMGB1P8, ANKLE2, RP5-961K14.2, MPIG6B, MTND1P10, BRDT, CCL16, ART3,
ARHGAP42P5, ZNF7, AC005176.2, SLC19A4P, VENTXP4, ZNF716, ZNF599, ZNF90P3, VTI1A, ATP6V0A2, FCRL2, SLC5A5, FAM177A1, DNAAF1, AL354828.1, RP11-570L14.1, A1BG, TSLIG1, NKAP, SLC25A16, DNAAF6, RP11-1348G14.1, RILPL1, LRRD1, MDS2,
PLCXD1, CSF2RA, RP11-44F14.1, PAAF1, ZNF556, DRAXIN, PSMD9, C9orf85, CASP16P, NLRP12, COG8, SLC60A2, PTGES3L, MDM4, TBC1D27P, AP5S1, CABP4, MPV17L, AC016712.1, PEX26, PANO1, RP11-270M14.1, MAPKAPK5, LRRC36, EXOSC6,
AKR1D1, MYL10, GCNA, WDR73, RP13-130D24.1, NBR2, HEATR9, FBXO48, C15orf40, CFAP97D1, SPN, LY6G5C, TMEM67, ZNF101, RP11-648O15.1, TRUB2, IL12RB1, FAM131A, XXBAC-BCX105G6.12, AC074019.2, GEMIN6, AC092933.4, PNLIPP1, ARPIN, DNAL1,
OR1AB1P, TMEM239, RP11-347J14.4, NANOG, KLHL33, FBXO43, KCNJ14, HSCB, BTBD18, ING5, ZNF8, TMEM68, ZNF789, SETDB2, TERB1, CTD-2521M24.4, RP11-34P1.1, MILR1, SH2D3A, SSTR2, TVP23C, PRR23C, MPLKIP, GRM6, RP11-586D19.1,
IAPP, PBOV1, RASGRP3, COX18, USHBP1, RP11-483G21.3, ESCO1, HOATZ, ZNF639, GOSR1, FANCD2OS, TMC1, CLVS1, KLK10, UBE2Q2P2, CTD-3105H18.14, DHODH, TCEANC2, AC156455.2, IARS2P1, NCBP3, RSPH3, KRT8P29, ARL5C, ZNF136,
LETM2, CTD-3006G17.2, ABHD1, RPL7AP65, PSMG4, SIGLEC10, NSRP1, SAR1B, NUP210L, PCSK7, TSPAN31, ZNF419, ZNF843, RP11-606M12.1, NOTO, TMEM266, THAP6, RP4-701O16.5, AC068044.1, PLA2G4C, TRAPPC5, ZIM3, BPIFB5P, RBM23, SLC13A5

Transcription factor: ZNF382 (zinc finger protein 382)
